Organism: Sus scrofa
Source: Gene Ontology annotations
Aspect: biological process
Evidence codes: IBA biological aspect of ancestor; IEA electronic annotation

Genes annotated directly (3):
- SESN1 (sestrin 1): involved in, IBA
- SESN2 (sestrin 2): involved in, IBA; IEA
- SESN3 (sestrin 3): involved in, IBA

Genes annotated directly: involved in, IEA (9):
ATF2 SAR1A RRAGB SAR1B RRAGD LARS1 RNF167 MTOR ATF4

GO term: cellular response to leucine starvation
Any process that results in a change in state or activity of a cell (in terms of movement, secretion, enzyme production, gene expression, etc.) as a result of deprivation of leucine.
Identifier: GO:1990253
Parent terms: is a cellular response to amino acid starvation
